Dipodomys ingens: curated Gene Ontology annotations
Source: UniProt-GOA
Evidence codes: ISS sequence or structural similarity

mitochondrial inner membrane (cellular component, GO:0005743)
- MT-CYB (Cytochrome b): located in, ISS
